Organism: Homo sapiens
Source: Human Phenotype Ontology gene annotations
Further genes annotated only to more specific terms: 602

Genes with this phenotype in their diseases (1):
- RECQL4 (RecQ like helicase 4): Rothmund-Thomson syndrome type 2 (ORPHA:221016, occasional)

Phenotype: Aplasia/hypoplasia involving bones of the upper limbs
Absence (due to failure to form) or underdevelopment of the bones of the upper limbs.
Identifier: HP:0006496
Synonyms: Absent/small bones of the upper limbs; Absent/underdeveloped bones of the upper limbs
Parent terms: is a Abnormality of the upper limb; is a Aplasia/hypoplasia involving bones of the extremities
Child terms with annotated genes: Aplasia/hypoplasia involving bones of the hand (567); Aplasia/hypoplasia involving forearm bones (102); Aplasia/hypoplasia of the humerus (37); Amelia involving the upper limbs (4); Upper limb phocomelia (2); Upper limb peromelia (1); Aplasia involving bones of the upper limbs (25); Upper limb undergrowth (89)
